Organism: Gallus gallus
Source: Gene Ontology annotations
Aspect: molecular function
Evidence codes: IBA biological aspect of ancestor; IEA electronic annotation

Genes annotated directly (1):
- ELAC2 (elaC ribonuclease Z 2): enables, IEA; IBA

GO term: 3'-tRNA processing endoribonuclease activity
Catalysis of the endonucleolytic cleavage of RNA, removing extra 3' nucleotides from tRNA precursor, generating 3' termini of tRNAs. A 3'-hydroxy group is left at the tRNA terminus and a 5'-phosphoryl group is left at the trailer molecule.
Identifier: GO:0042781
Synonyms: 3' tRNA processing endoribonuclease activity; 3' tRNase activity; tRNA 3' endonuclease activity
Parent terms: is a tRNA-specific ribonuclease activity; is a RNA endonuclease activity producing 5'-phosphomonoesters, hydrolytic mechanism
